# kenpaullone CTD 00003686

Organism: Homo sapiens
Source: Enrichr library DSigDB
Set type: genes related to a drug: targets, kinase assay hits, perturbation signatures and literature links
Resource: http://tanlab.ucdenver.edu/DSigDB/DSigDBv1.0/

Genes (33):
- ABCB1 (ATP binding cassette subfamily B member 1)
- AR (androgen receptor)
- ATAD5 (ATPase family AAA domain containing 5)
- CASP3 (caspase 3)
- CDK2 (cyclin dependent kinase 2)
- CFTR (CF transmembrane conductance regulator)
- CTNNB1 (catenin beta 1)
- CYP1A2 (cytochrome P450 family 1 subfamily A member 2)
- CYP2D6 (cytochrome P450 family 2 subfamily D member 6 (gene/pseudogene))
- CYP3A4 (cytochrome P450 family 3 subfamily A member 4)
- EHMT2 (euchromatic histone lysine methyltransferase 2)
- GMNN (geminin DNA replication inhibitor)
- GSK3B (glycogen synthase kinase 3 beta)
- HTT (huntingtin)
- IL1B (interleukin 1 beta)
- ITPKC (inositol-trisphosphate 3-kinase C)
- KLK3 (kallikrein related peptidase 3)
- LCK (LCK proto-oncogene, Src family tyrosine kinase)
- MAPT (microtubule associated protein tau)
- NPC1 (NPC intracellular cholesterol transporter 1)
- NR0B1 (nuclear receptor subfamily 0 group B member 1)
- PAK4 (p21 (RAC1) activated kinase 4)
- PAK5 (p21 (RAC1) activated kinase 5)
- PAK6 (p21 (RAC1) activated kinase 6)
- PIM1 (Pim-1 proto-oncogene, serine/threonine kinase)
- PRKN (parkin RBR E3 ubiquitin protein ligase)
- RAB9A (RAB9A, member RAS oncogene family)
- SMAD3 (SMAD family member 3)
- SMARCA2 (SWI/SNF related BAF chromatin remodeling complex subunit ATPase 2)
- SMN1 (survival of motor neuron 1, telomeric)
- SMN2 (survival of motor neuron 2, centromeric)
- STK33 (serine/threonine kinase 33)
- THPO (thrombopoietin)
